lipoamidase activity
Mus musculus, Gene Ontology annotations

Catalysis of the reaction: H2O + N(6)-[(R)-lipoyl]-L-lysyl-[lipoyl-carrier protein] = (R)-lipoate + L-lysyl-[lipoyl-carrier protein].

Identifier: GO:0061690
Synonyms: lipoyl-X-hydrolase
Parent terms: is a hydrolase activity, acting on carbon-nitrogen (but not peptide) bonds, in linear amides
Aspect: molecular function
Evidence codes: IMP mutant phenotype

Genes annotated directly (1):
- Sirt4 (sirtuin 4): enables, IMP PMID:25525879
